# Cole-Carpenter syndrome

Organism: Rattus norvegicus
Source: Rat Genome Database disease ontology annotations
Evidence codes: ISO sequence orthology

An osteogenesis imperfecta characterized by craniosynostosis, communicating hydrocephalus, ocular proptosis, marked postnatal growth failure, and distinctive facial appearance.

Genes annotated directly (2):
- Sec24d (SEC24 homolog D, COPII component): ISO from CTD
- P4hb (prolyl 4-hydroxylase subunit beta): ISO from CTD; ISO from ClinVar PMID:25741868

Identifier: DOID:0060438
Synonyms: bone fragility with craniosynostosis, ocular proptosis, hydrocephalus, and distinctive facial features
Parent terms: is a hydrocephalus; is a osteogenesis imperfecta; is a syndrome; is a craniosynostosis; is a Eye Abnormalities
Child terms with annotated genes: Cole-Carpenter Syndrome 2 (1); Cole-Carpenter Syndrome 1 (1)
